GO term: positive regulation of nuclear migration during mitotic telophase
Species: Candida albicans SC5314
Database: Gene Ontology annotations
Description: Any process that activates or increases the frequency, rate or extent of nuclear migration during mitotic telophase.
Identifier: GO:1902854
Synonyms: up regulation of nuclear migration during mitotic telophase; up-regulation of nuclear migration during mitotic telophase; upregulation of nuclear migration during mitotic telophase
Parent terms: is a positive regulation of nuclear migration along microtubule; is a regulation of nuclear migration during mitotic telophase
Regulates: positively regulates nuclear migration during mitotic telophase
Aspect: biological process
Evidence codes: IEA electronic annotation

Genes annotated directly (1):
- DBF2 (serine/threonine-protein kinase): acts upstream of or within, IEA
